microRNA set: aromatase activity
Species: Homo sapiens
Database: miEAA, miRPathDB GO Molecular function mature

microRNAs (1):
- hsa-miR-3191-5p
